Organism: Caenorhabditis elegans
Source: WormEnrichr library RNAi Phenotypes WormBase 2018
Set type: genes associated with a phenotype

Genes (11):
- pdha-1 (Pyruvate dehydrogenase E1 component subunit alpha;putative pyruvate dehydrogenase E1 component subunit alpha, mitochondrial)
- rab-11.1 (Ras-related protein rab-11.1)
- tsp-15 (Tetraspanin-15)
- Y52B11A.11 (DE-cadherin-like Ig-like domain-containing protein)
- tat-5 (Phospholipid-transporting ATPase;putative phospholipid-transporting ATPase tat-5)
- arx-2 (Actin-related protein 2)
- hmr-1 (Cadherin-related hmr-1)
- arx-1 (Actin-related protein 3)
- rab-11.2 (Ras-related protein Rab-25)
- rack-1 (Small ribosomal subunit protein RACK1)
- acs-1 (Medium-chain acyl-CoA ligase ACSF2, mitochondrial)

Gene list: cell membrane morphology variant WBPhenotype:0001399
